# adenine phosphoribosyltransferase deficiency

Organism: Homo sapiens
Source: GenCC gene-disease validity submissions

Genes (1):
- APRT (adenine phosphoribosyltransferase): definitive (autosomal recessive, Ambry Genetics); strong (autosomal recessive, Labcorp Genetics (formerly Invitae)) PMID:3680503 PMID:7685481; supportive (autosomal recessive, Orphanet) PMID:22700886 PMID:22934314; strong (autosomal recessive, PanelApp Australia) PMID:1353080 PMID:2227934

Identifier: MONDO:0013869
